Gene set: Methylphenobarbital
Species: Homo sapiens
Database: Harmonizome dataset HMDB Metabolites of Enzymes
Link: http://www.hmdb.ca/metabolites/HMDB14987
Set type: metabolite
Association: protein-metabolite associations by manual literature curation
Measurement: association by literature curation

Genes (10):
CYP2B6 CYP2C19 GABRA1 GABRA2 GABRA3 GABRA4 GABRA5 GABRA6 GRIA2 GRIK2
